Gene set: positive regulation of protein catabolic process
Species: Homo sapiens
Database: Harmonizome dataset GO Biological Process Annotations 2023
Description: Any process that activates or increases the frequency, rate or extent of the chemical reactions and pathways resulting in the breakdown of a protein by the destruction of the native, active configuration, with or without the hydrolysis of peptide bonds. (Gene Ontology, GO_0045732)
Link: http://amigo.geneontology.org/amigo/term/GO_0045732
Set type: biological process
Association: gene-biological process associations from curated gene annotations
Measurement: association by literature curation

Genes (93):
OAZ2, HSP90AA1, PACSIN3, PRKN, NUPR1, FBXW7, RAB7A, VCP, PSMC2, PSMC6, PLK2, VPS11, CDKN1B, VGLL4, ASB9, ADAM8, PSMC3, IL1B, RBX1, CSNK2A1, SNX33, STX5, CUL4A, ABCA2, ADAM9,
SNF8, AXIN1, GSK3B, ASB5, OSBPL7, TREM2, TNFSF12, BARD1, KCNE2, EZR, TRIM32, FOXO1, PLK3, VPS35, IDE, RNF128, SEC22B, CD81, C4BPA, PSMC5, ASB11, NEDD4, RILP, MSN, TMTC3,
AMER1, TNFAIP3, FMR1, NRDC, OAZ3, ADRA2A, WNT5A, PCSK9, GPLD1, ATG7, GSK3A, RDX, EGLN2, C4BPB, DDB1, SORL1, SNX9, BAG2, FURIN, IFNG, DACT1, SH3D19, APOE, VPS28, GPC3,
APC, DCAF1, NSF, CSNK2A3, TNFRSF1B, DDRGK1, NKD1, VIP, FAF1, OAZ1, TIPARP, ECSCR, RNF41, TNFSF13B, TNF, NDUFA13, APC2, DAB2IP
